Gene set: BL7174 (TNRC6A)
Species: Homo sapiens
Database: Harmonizome dataset NURSA Protein Complexes
Set type: protein complex
Association: protein-protein complex associations by identification of protein in complex recovered using IP-MS
Measurement: protein complex by immuno-precipitation followed by mass spectrometry

Genes (55):
ABCD4 ACACA ACTB ACTL6A AGO2 CARM1 CCAR2 CCT5 CSNK1A1 CSTA DCD DDX5 DNTTIP1 DSG1 FHL3 GAPDH HCFC1 HDAC1 HMMR HNRNPK HNRNPM HNRNPU HSPA1A HSPA1L HSPA5
HSPA6 HSPA8 HSPB1 IWS1 KCNK9 KNSTRN LMNA LYZ MAD1L1 METTL3 MIDEAS NUCLEOLIN NUMA1 PCBP1 PRPF19 PTK2 RBBP4 RPL7 RUVBL2 SACK1D SEPTIN9 SPAG5 TBC1D10C TJP1 TNRC6A
TUBA1C TUBB TUBB4B VIM XRCC6
